# histone H3K9ac reader activity

Organism: Bos taurus
Source: Gene Ontology annotations
Aspect: molecular function
Evidence codes: IEA electronic annotation

A histone reader that recognizes a histone H3 acetylated at lysine 9.

Genes annotated directly (1):
- MLLT3 (MLLT3 super elongation complex subunit): enables, IEA

Identifier: GO:0140072
Parent terms: is a histone H3 reader activity
